Organism: Homo sapiens
Source: Harmonizome dataset GeneSigDB Published Gene Signatures
Set type: PubMedID
Association: gene-PubMedID associations by PubMedID of publication reporting gene signature
Measurement: association by data aggregation

Genes (57):
- ADAMTS9 (ADAM metallopeptidase with thrombospondin type 1 motif 9)
- ADARB1 (adenosine deaminase RNA specific B1)
- AKAP12 (A-kinase anchoring protein 12)
- ALDH18A1 (aldehyde dehydrogenase 18 family member A1)
- ASPN (asporin)
- BMP3 (bone morphogenetic protein 3)
- CASP4 (caspase 4)
- CAV2 (caveolin 2)
- CELF2 (CUGBP Elav-like family member 2)
- CNKSR3 (CNKSR family member 3)
- CTPS1 (CTP synthase 1)
- CYCS (cytochrome c, somatic)
- DDIT3 (DNA damage inducible transcript 3)
- ELOVL6 (ELOVL fatty acid elongase 6)
- FHL1 (four and a half LIM domains 1)
- FHL2 (four and a half LIM domains 2)
- FOXS1 (forkhead box S1)
- GUCY1B1 (guanylate cyclase 1 soluble subunit beta 1)
- JPT2 (Jupiter microtubule associated homolog 2)
- KLF2 (KLF transcription factor 2)
- LGALSL (galectin like)
- LIMS2 (LIM zinc finger domain containing 2)
- LMCD1 (LIM and cysteine rich domains 1)
- LMO7 (LIM domain 7)
- LRRC59 (leucine rich repeat containing 59)
- LRRFIP1 (LRR binding FLII interacting protein 1)
- MAFK (MAF bZIP transcription factor K)
- MAP2 (microtubule associated protein 2)
- MTFR1 (mitochondrial fission regulator 1)
- MYC (MYC proto-oncogene, bHLH transcription factor)
- MYH10 (myosin heavy chain 10)
- MYH2 (myosin heavy chain 2)
- MYL9 (myosin light chain 9)
- NOX4 (NADPH oxidase 4)
- NPR3 (natriuretic peptide receptor 3)
- OGN (osteoglycin)
- OMD (osteomodulin)
- PALMD (palmdelphin)
- PAWR (pro-apoptotic WT1 regulator)
- PDLIM1 (PDZ and LIM domain 1)
- PFN2 (profilin 2)
- RAI14 (retinoic acid induced 14)
- RND3 (Rho family GTPase 3)
- SEPTIN8 (septin 8)
- SLC6A6 (solute carrier family 6 member 6)
- SLC7A1 (solute carrier family 7 member 1)
- SNRPN (small nuclear ribonucleoprotein polypeptide N)
- SPTBN1 (spectrin beta, non-erythrocytic 1)
- SSPN (sarcospan)
- TAGLN (transgelin)
- TGFB3 (transforming growth factor beta 3)
- THBD (thrombomodulin)
- TMEM123 (transmembrane protein 123)
- TRIB3 (tribbles pseudokinase 3)
- TRIP11 (thyroid hormone receptor interactor 11)
- UNC5B (unc-5 netrin receptor B)
- XPOT (exportin for tRNA)

Gene list: 15774477-Table2
Study: PMID:15774477
Link: http://genesigdb.org/genesigdb/signaturedetail.jsp?signatureId=15774477-Table2
